myelin sheath abaxonal region
Homo sapiens, Gene Ontology annotations

The region of the myelin sheath furthest from the axon.

Identifier: GO:0035748
Parent terms: is a cellular anatomical structure; part of myelin sheath
Aspect: cellular component
Evidence codes: IEA electronic annotation

Genes annotated directly: located in, IEA (5):
- DLG1 (discs large MAGUK scaffold protein 1)
- EXOC4 (exocyst complex component 4)
- ITGB1 (integrin subunit beta 1)
- PRKCZ (protein kinase C zeta)
- SCRIB (scribble planar cell polarity protein)
